Pseudozyma tsukubaensis: curated Gene Ontology annotations
Source: UniProt-GOA
Evidence codes: ISS sequence or structural similarity

alpha-1,4-glucosidase activity (molecular function, GO:0004558)
- P29064 (Alpha-glucosidase): enables, ISS

extracellular region (cellular component, GO:0005576)
- P29064: located in, ISS
